Organism: Bos taurus
Source: Gene Ontology annotations
Aspect: biological process
Evidence codes: IEA electronic annotation

Genes annotated directly (1):
- SRC (SRC proto-oncogene, non-receptor tyrosine kinase): involved in, IEA

Further genes annotated to more specific terms (5):
WDFY1, PTPN22, F2RL1, TRIM3, TNFAIP3

GO term: regulation of toll-like receptor 3 signaling pathway
Any process that modulates the frequency, rate, or extent of toll-like receptor 3 signaling pathway.
Identifier: GO:0034139
Synonyms: regulation of TLR3 signaling pathway; regulation of toll-like receptor 3 signalling pathway
Parent terms: is a regulation of cytoplasmic pattern recognition receptor signaling pathway
Regulates: regulates toll-like receptor 3 signaling pathway
Child terms with annotated genes: negative regulation of toll-like receptor 3 signaling pathway (2); positive regulation of toll-like receptor 3 signaling pathway (4)
